# tripartite regional subdivision (GO:0007351)

Organism: Caenorhabditis elegans
Source: WormEnrichr library Coexpression Predicted GO Biological Process 2018
Set type: genes predicted for the term from their co-expression with genes already linked to it

Genes (147):
uba-1 K12D12.5 ubq-1 hsr-9 usip-1 chin-1 bath-42 inx-22 czw-1 zif-1 gon-14 orc-1 cyb-2.2 ztf-8 crml-1 daf-18 cyk-4 gpd-1 fem-3 meg-1 meg-3 act-2 rpt-1 ptr-2 him-17
cdc-48.1 hrde-1 F40F8.11 ufd-3 npp-14 puf-6 dscc-1 C17G10.1 puf-3 icp-1 tbp-1 mex-6 cgh-1 mre-11 gpd-4 marc-3 wee-1.3 npp-10 zyg-11 vps-39 ima-2 pgm-3 ergo-1 tim-1 scc-1
pie-1 cpb-3 eif-2A samp-1 zyg-12 isw-1 patr-1 gld-3 inx-14 snpc-1.2 npp-9 meg-4 rnr-1 sup-17 F52B5.2 pold-1 nmy-2 lin-54 nasp-2 pgap-1 aka-1 zwl-1 fsn-1 kin-4 ani-1
spn-4 hop-1 mut-7 pig-1 rme-2 pigv-1 cdc-25.1 hat-1 unc-71 pash-1 atx-3 rad-51 fem-2 pole-1 tbc-2 ntl-2.2 mex-1 mes-1 gon-4 sqv-5 pup-2 hxk-1 sun-1 efl-1 mei-1
ced-3 sel-10 meg-2 drp-1 zen-4 rnp-8 cpg-1 glp-1 edc-3 mex-5 mrp-4 cyb-2.1 cye-1 aos-1 ima-1 plk-1 oma-2 ifet-1 tbcd-1 air-1 rga-3 hcp-1 nos-1 srgp-1 apr-1
imb-2 mes-4 puf-5 ari-1.4 pos-1 gla-3 sin-3 tdpt-1 abi-1 hira-1 drsh-1 lex-1 rcor-1 zipt-7.1 C04B4.2 mcm-10 mcm-4 usp28 cpna-3 mcm-7 npp-8 zipt-2.4
